TMEM117 (Homo sapiens): relations recorded in curated interaction databases

TMEM117 interacts with BIRC3 (BioGRID) [PMID 30948266].